QRICH1-related intellectual disability-chondrodysplasia syndrome
Homo sapiens, Orphanet rare diseases and associated genes

A rare genetic multiple congenital anomalies/dysmorphic syndrome characterized by the association of developmental delay and mild chondrodysplasia with short stature and abnormal growth plate morphology. Dysmorphic facial features are variable and may include hypertelorism, upslanting palpebral fissures, broad nose with broad nasal tip, and low-set, cup-shaped ears, among others. Autism spectrum disorder and neurologic abnormalities have also been reported.

Identifier: ORPHA:580940
Parent terms: is a Mesomelic and rhizo-mesomelic dysplasia; is a Malformation syndrome with short stature; is a Multiple congenital anomalies/dysmorphic syndrome-intellectual disability; is a Genetic multiple congenital anomalies/dysmorphic syndrome-intellectual disability; is a Genetic malformation syndrome with short stature

Associated genes (1):
- QRICH1 (glutamine rich 1): disease-causing germline mutation(s), PMID:28692176 PMID:30281152
